Transcription factor: DNMT1 (DNA methyltransferase 1)
Species: Homo sapiens
Database: ChEA3 tissue library, fibroblast
Content: genes co-expressed with the factor in samples of this tissue

Co-expressed genes (300):
TACC3, KIFC1, INCENP, LIG1, MKI67, MCM4, FANCA, CHTF18, NCAPH, GTSE1, ILF3, TCOF1, SSRP1, MCM7, ESPL1, PKMYT1, MCM5, NSD2, SRRT, NCAPD2, POLE, PRC1, WDR62, MYO19, CDCA5,
RECQL4, UHRF1, KIF18B, CHAF1A, TPX2, FANCI, HNRNPAB, AURKB, TIMELESS, TCF19, POLD1, SMC1A, NUCLEOLIN, E2F1, MYBL2, LMNB1, KHSRP, CENPO, LMNB2, MCM2, NCAPG2, MTHFD1, HNRNPUL1, DDX11, SPAG5,
MDC1, FEN1, MCM3, KIF4A, KIF22, RACGAP1, RPA1, SMC4, HNRNPM, DCAF15, IQGAP3, CDT1, TROAP, RP11-22B23.1, BUB1B, RTEL1, HJURP, NCAPD3, POLA2, PTBP1, SF1, SNRNP200, THOP1, TUBB, NUP62,
CEP55, PPM1G, KIF2C, DIAPH1, TMPO, KRI1, HNRNPD, CLSPN, H2AX, CENPF, FUS, TOP2A, CEP72, NCAPG, CDC6, TICRR, PLK1, TONSL, NOP14, SACK1D, SMARCA4, CCNF, POLA1, CDCA8, JPT2,
CAD, CDC45, SUV39H1, TOP1, TOP3A, TRIP13, FANCG, ANLN, CENPI, U2AF2, NEMP1, PAQR4, PKN3, EZH2, CEP85, SMC2, SUPT16H, PRR11, KIF11, CDK2, KPNB1, SF3B2, CIT, KIF15, SHCBP1,
ORC1, ABCF1, RANGAP1, MCM10, RFWD3, TELO2, ZC3H18, CLUH, RRP1B, CCHCR1, DDX39A, DHFR, PELP1, KHDRBS1, ELAVL1, DHX37, EIF4G1, SNRPA, HASPIN, ERCC6L, E2F8, SART1, CIP2A, KIF23, XRCC3,
HMMR, TRIM28, HMGB2, ASF1B, TYMS, IPO9, CDC20, RRM2, CKAP5, CNOT3, CNTROB, WDR76, DDX46, GTPBP3, STIP1, TAF4, DDX12P, CBX1, FOXM1, ATAD3B, CEP131, ZWINT, SAFB, SERBP1, DDX54,
HNRNPL, NONO, HNRNPA2B1, NUP188, DEK, HSP90AA1, CDK11B, EFTUD2, SF3A2, NUP153, CKAP2L, ALYREF, KNTC1, TOPBP1, SAMD1, RRM1, CTB-50L17.10, RNASEH2A, TEDC1, PPAN, TUBA1C, PRRC2A, MCM6, TK1, PCNA,
CCNA2, YBX1, DTL, MELK, PPP2R3B, PA2G4, PRPF8, SF3A1, PACSIN2, ARHGAP11A, HDGF, TEDC2, NUSAP1, ECT2, CLASRP, MYBBP1A, CDC25A, NDOR1, HNRNPA3, QSOX2, POC1A, LSM14B, STIL, RFC4, RANBP1,
SPDL1, POLQ, SAE1, TUBA1B, PASK, PLK4, NASP, NSUN2, PCNT, CDCA2, CDCA7, KIF20A, ATAD3A, RAD51AP1, RFC3, CLN6, EZR, HCFC1, EIF3C, DDX27, OGDH, DDX39B, WDHD1, TRAIP, BUB1,
EXO1, RBM10, CSE1L, LARP1, HNRNPU, ZNF367, PLCG1, GATAD2A, CPSF7, CTPS1, SF3B3, MAPRE1, ACTN4, XPO1, LRRC45, FBL, VARS1, DIDO1, DBF4B, SAFB2, PAICS, SENP3, SYMPK, WBP11, EIF3B,
GINS1, TMEM201, RAVER1, ACIN1, PARP1, SLC43A3, NUP205, GMPS, DNM2, BLM, SNRPB, SLC7A1, UBTF, NUP85, PSIP1, DROSHA, RRP1, CCAR2, PRPF19, SMARCD1, H1-10, NUP93, NUF2, DHX9, CHERP
